GO term: prostaglandin-D synthase activity
Species: Macaca mulatta
Database: Gene Ontology annotations
Description: Catalysis of the reaction: prostaglandin H(2) = prostaglandin D(2).
Identifier: GO:0004667
Parent terms: is a intramolecular oxidoreductase activity
Aspect: molecular function
Evidence codes: IEA electronic annotation; ISS sequence or structural similarity

Genes annotated directly (3):
- HPGDS (hematopoietic prostaglandin D synthase): enables, IEA
- PTGDS (prostaglandin D2 synthase): enables, IEA; ISS
- PTGES (prostaglandin E synthase): enables, IEA
